# GO0043648 dicarboxylic acid metabolic process

Organism: Mus musculus
Source: miEAA, miRWalk GO mature

microRNAs (1):
mmu-miR-340-5p
